EHF (ETS homologous factor)
Homo sapiens, TransmiR v3, literature

Activated microRNAs (1):
- hsa-let-7b: PMID 27197175

Repressed microRNAs (1):
- hsa-mir-424: PMID 27820701
